GO term: cadmium ion binding
Species: Canis lupus familiaris
Database: Gene Ontology annotations
Description: Binding to a cadmium ion (Cd).
Identifier: GO:0046870
Synonyms: cadmium binding; Cd ion binding
Parent terms: is a transition metal ion binding
Aspect: molecular function
Evidence codes: IBA biological aspect of ancestor; IEA electronic annotation

Genes annotated directly (2):
- MT-III (transcription initiation factor TFIID subunit 4): enables, IEA
- SLC11A2 (solute carrier family 11 member 2): enables, IBA; IEA
